THRB (thyroid hormone receptor beta)
Homo sapiens, ChEA3 tissue library, skin

Content: genes co-expressed with the factor in samples of this tissue

Co-expressed genes (300):
CD47, RIC3, DAAM1, CAMK1D, CLIP1, NFIA, SH3D19, EMP2, MFSD6, GRHL2, ADH6, DOCK9, SLITRK4, MRTFB, TDRD6, MPP7, CCDC6, SDR42E1, PLEKHA1, CX3CR1, KL, MUC15, LANCL3, EXPH5, OSBPL6,
NFIB, YPEL2, MTND1P14, DSG1, KLF3, PALMD, BTBD9, ABLIM1, HLF, PAIP2B, FAM107A, CES5A, NEBL, TPRG1, AADACL2, MAST4, TTC39B, MYLIP, ARHGEF26, BCL6, MAF, GAN, DLG2, GRAMD1C, FMR1,
AFF1, OTUD7A, L3MBTL4, PRDM2, NIPAL1, PDCD4, PARD6B, PGRMC2, SLC16A10, TJP1, RORA, EGR3, HIPK1, ZNF385D, ITM2B, MTND5P32, FAM135A, SMARCA2, NCOA3, EMCN, GGTA1P, EFNA5, NCOA2, JMY, CYRIA,
BPIFC, GAB1, KLLN, NCCRP1, PER2, NMNAT3, GOLGA8J, TNFRSF13C, BCL11B, GAREM1, PDGFA, EBF1, KMT2E, NOVA1, ZNF652, KCNJ15, KCNJ3, CACNB4, APCDD1, CLEC2A, SERTAD4, TET3, TNFRSF19, OCLN, HOMER2,
AADAC, ETV3, XG, RP5-994D16.11, CYP4X1, ECM2, RP11-452N17.1, HIPK3, GRIN2A, NIPAL2, CENPP, HOOK3, BCL11A, FAM180B, PTGER3, SLC15A1, FOXN3, RMND5A, CCDC146, POU2F3, PPM1L, ELOVL4, HACE1, NOL4, PERP,
GSDMA, RETREG1, ZBTB7C, VPS36, PDZD2, ATXN7, AFTPH, RP4-673D20.6, CPEB3, WNT16, ATP13A4, GNAI1, FGF9, EFCAB14, PAK3, POF1B, KLF8, MAP3K1, CDON, DSC3, STX19, MAFB, RP11-113I24.1, PCMTD1, LRATD1,
CNOT6L, UBN2, TET2, EIF4E3, CLEC5A, GATM, MPZL3, UNC93A, TGFBR3, ZC3H6, ARAP2, BARX2, RP11-404G16.2, FBXW7, GAS1, AOX3P, SOX6, IL20RA, LIPH, KLF5, BTBD16, MTCO1P48, PLA2G4D, P2RY14, RREB1,
CFTRP2, IQANK1, CLINT1, GRIP1, WNT3, ZBTB20, AC025335.1, FGFR2, TLL1, GATA3, LRRC1, P2RY1, ELOVL7, SH3RF2, MUC5AC, PIK3C2B, AXIN2, TLR3, PRRG4, IGSF10, DDI2, SMPDL3A, ATP6V1C2, HYCC2, MYO6,
RAPGEF4, RP11-484L7.1, SLC44A1, ANGPTL5, HAL, CLCA4, FBXL17, ARHGEF35, EXOC6B, CILK1, TFAP2C, CCSER2, DAPL1, EFR3A, CHST5, DLX5, MAP4K5, FAM13C, FGF8, ATP7A, NPNT, LRRC8B, ENDOU, MAP3K2, CAST,
SPAG16, MAL2, UNC5CL, RP11-169D4.3, PRLR, TIAM1, AC009237.10, TPH1, SLC28A3, CACNG2, PCDH9, SH3BGRL2, KLK1, SVIL, NCOA1, IL33, NEUROD1, MYLK4, BECN1P2, RP11-425D10.1, NPY1R, ID4, CLEC2B, SELENOP, HECA,
ZNF273, RPS6KA6, CROCC2, RP1-253B10.2, NECTIN4, AC008746.9, ACR, SYT17, ABI1, FOXP2, RP11-89A16.1, GPLD1, PAK5, CLEC9A, CLDN8, PPP1R13B, KLF11, OR10G6, XCR1, RP11-361A23.1, PLEKHG1, DNAH10OS, PRDM1, SMIM14, TTC22,
ESYT3, IGSF22, RNASEH2B, REEP1, MTND6P1, SERPINB13, PHYHIPL, PIK3C2G, GPBP1L1, SASH1, AC018880.1, ZC2HC1A, NHLRC2, CCDC186, STK31, USP9YP19, RP1-300I2.3, ANKRD46, SLC49A4, RNF6P1, SPOPL, ADGRF2P, RNF149, PLEKHA3, GTF2IP1
